abnormal kindling response
Mus musculus, Mouse Genome Informatics, Mammalian Phenotype annotations of single-gene genotypes

any anomaly in the long-lasting epileptogenic changes normally induced by daily sub threshold electrical brain stimulation, often used as an induced model for epilepsy

Identifier: MP:0001499
Synonyms: abnormal kindling behavior; abnormal kindling behaviour
Parent terms: is a abnormal seizure response to electrical stimulation
Child terms with annotated genes: decreased kindling response (3); increased kindling response (4)

Genes whose perturbation gives this phenotype (9):
- Ap3m2 (adaptor-related protein complex 3, mu 2 subunit): Ap3m2<tm1Ohno>/Ap3m2<tm1Ohno> PMID:15492041
- Apoe (apolipoprotein E): Apoe<tm1Unc>/Apoe<tm1Unc> PMID:9607706
- Crem (cAMP responsive element modulator): Crem<tm1.1Endo>/Crem<tm1.1Endo> PMID:18562617
- Dnm1 (dynamin 1): Dnm1<Ftfl>/Dnm1<+> PMID:20700442
- Fgf13 (fibroblast growth factor 13): Fgf13<tm1Jom>/Fgf13<+> PMID:26063919
- Gnao1 (guanine nucleotide binding protein, alpha O): Gnao1<tm2.1Rneu>/Gnao1<+> PMID:24700286
- Scn9a (sodium channel, voltage-gated, type IX, alpha): Scn9a<tm1.1Naas>/Scn9a<tm1.1Naas> PMID:19763161
- Slc1a3 (solute carrier family 1 (glial high affinity glutamate transporter), member 3): Slc1a3<tm1Kta>/Slc1a3<tm1Kta> PMID:10529447
- Szt2 (SZT2 subunit of KICSTOR complex): Szt2<m1Frk>/Szt2<m1Frk> PMID:19624305

Further genes annotated to more specific terms (6):
- Grin2a (glutamate receptor, ionotropic, NMDA2A (epsilon 1))
- Gfra2 (glial cell line derived neurotrophic factor family receptor alpha 2)
- St3gal4 (ST3 beta-galactoside alpha-2,3-sialyltransferase 4)
- Atp1a3 (ATPase, Na+/K+ transporting, alpha 3 polypeptide)
- Tmem151b (transmembrane protein 151B)
- Slc32a1 (solute carrier family 32 (GABA vesicular transporter), member 1)
